GO term: GPI anchor metabolic process
Species: Gallus gallus
Database: Gene Ontology annotations
Description: The chemical reactions and pathways involving glycosylphosphatidylinositol anchors, molecular mechanisms for attaching membrane proteins to the lipid bilayer of cell membranes. Structurally they consist of a molecule of phosphatidylinositol to which is linked, via the C-6 hydroxyl of the inositol, a carbohydrate chain. This chain is in turn linked to the protein through an ethanolamine phosphate group, the amino group of which is in amide linkage with the C-terminal carboxyl of the protein chain, the phosphate group being esterified to the C-6 hydroxyl of the terminal mannose of the core carbohydrate chain.
Identifier: GO:0006505
Synonyms: glycosylphosphatidylinositol metabolic process; glycosylphosphatidylinositol metabolism; GPI anchor metabolism
Parent terms: is a glycerophospholipid metabolic process; is a glycolipid metabolic process
Child terms with annotated genes: GPI anchor biosynthetic process (26)
Aspect: biological process
Evidence codes: IEA electronic annotation

Genes annotated directly: involved in, IEA (4):
PGAP3, PIGM, PIGW, PIGX

Further genes annotated to more specific terms (22):
ARV1, CWH43, DPM1, MPPE1, PGAP2, PGAP4, PIGA, PIGB, PIGC, PIGF, PIGG, PIGH, PIGL, PIGN, PIGO, PIGP, PIGQ, PIGU, PIGV, PIGY, PIGZ, SLC30A5
